Gene list: hsa-miR-3197
Species: Homo sapiens
Database: Harmonizome dataset TargetScan Predicted Nonconserved microRNA Targets
Link: http://www.targetscan.org/cgi-bin/targetscan/vert_70/targetscan.cgi?mirg=hsa-miR-3197
Set type: microRNA
Association: target gene-microRNA associations predicted using nonconserved miRNA seed sequences
Measurement: association by computational motif search

Genes (137):
OVCA2, AMACR, DIO3, HLA-DRB3, HLA-DRB1, TRIM9, SPTBN5, FCGR2A, CLCN3, FPGS, NLRP3, GCN1, C19orf84, PLA2G4B, CYP46A1, EVL, UBAC1, RPP38-DT, JMJD7-PLA2G4B, DPH1, SYNGR1, SIN3B, CMTM3, IHH, CDKN2D,
IGHMBP2, PPIL2, CLASP1, HAP1, RTKN2, TGFB2, MNX1, GPER1, FAM53A, CENPP, REEP6, GNAT1, RFNG, ULK1, CNTNAP2, NRM, PODXL, TRIM14, CELF3, APC2, PLVAP, SH2D3A, SLC29A2, GALNS, CDR2L,
TAF1C, CRYAA, TMEM79, GFER, NDEL1, CD2BP2, SIDT2, NTS, ANKRD45, OTP, PPP2R3B, CLSTN1, INPP4A, TNFSF8, ARPC2, TRAPPC10, HDLBP, MAU2, CDK5R2, ABCD1, UQCRQ, DPP9-AS1, ITPKC, ISOC1, TMEM9,
MBP, INCENP, USP40, PER2, TOR1B, PDRG1, C19orf25, LRRC55, SYT9, NIBAN2, LCNL1, ANKLE2, GPT2, LIMD1, RHBDD1, FAM131A, KCNJ12, BMP8B, DLGAP4, KAZN, PFKFB2, ESYT3, SCARF1, STRADA, DRC8,
MTRR, MRPS12, ADH5, LIMD2, HSD11B2, ERAL1, NUPR1, TOR4A, MAGED4, MAGED4B, RPP25, ADCYAP1R1, SDS, SEC61A1, CAMKK1, DGCR8, UGT3A2, FAM168B, DHX40, PEX5, KCNN1, EP400, UCK2, PPP1R3D, PDSS2,
LGI4, NFYC, DMAC2, RPS10-NUDT3, MUM1, HMX1, TMPO, RIMS4, NUDT3, PARD3, NCOR2, TMEM248
